Organism: Homo sapiens
Source: Harmonizome dataset GeneSigDB Published Gene Signatures
Set type: PubMedID
Association: gene-PubMedID associations by PubMedID of publication reporting gene signature
Measurement: association by data aggregation

Genes (397):
ABCB10, ABCB4, ABCC5, ABCD2, ABCG1, ABCG2, ABLIM3, ACKR3, ACTA1, ACTA2, ACTC1, ACTG2, ACTN1, ADAM12, ADAM19, ADAM33, ADAM5, ADAMTS1, ADAMTS12, ADAMTS2, ADAMTS5, ADAMTS8, ADAMTS9, ADAMTSL5, ADM,
ANGPT1, ANGPT2, ANGPT4, ASAP1, ATG4A, BGN, BMP6, BMP8A, BMP8B, BMPER, BMPR1B, BST1, C1QL3, C1QTNF5, C1QTNF6, C1R, C2, C3, C4B, CA12, CA8, CALML4, CAPN2, CASP1, CASP12,
CASP4, CBLN2, CCBE1, CCL17, CCL2, CCL7, CCL8, CCN2, CCN4, CCN5, CCND2, CD109, CD163, CD248, CD302, CD38, CD47, CD55, CD63, CD80, CDH10, CDH11, CDH13, CDH2, CDH3,
CDH6, CDHR1, CEACAM20, CEBPD, CELA1, CERCAM, CERS1, CGNL1, CHIT1, CHL1, CHML, CHST10, CHST11, CHST12, CHST2, CHST8, CIITA, CKAP4, CLCNKA, CLEC14A, CLEC2D, CLIC4, CLIC5, CLIC6, CMTM3,
CNN1, CNTFR, COL12A1, COL14A1, COL15A1, COL16A1, COL1A1, COL1A2, COL2A1, COL3A1, COL4A1, COL4A2, COL5A1, COL5A2, COL5A3, COL6A1, COL6A2, COL7A1, CRTAP, CSF1, CSN1S1, CSPG4, CSPG5, CSTA, CTNNAL1,
CTNND2, CTSB, CTSK, CTSZ, CXCL10, CXCL12, CXCL16, CXCL9, CYP1B1, CYP24A1, CYP26B1, CYP4V2, CYP7B1, DES, DHH, DKK3, DMP1, DPT, EFEMP1, EFEMP2, EFNB1, EGFR, EMILIN1, EMILIN2, EMP1,
EMP3, EPB41L2, EPB41L3, EPHB2, EPHX2, EPSTI1, EREG, F2R, FABP4, FADS1, FADS3, FAS, FBN1, FGF1, FGF10, FGF18, FGF2, FGF7, FGG, FGL2, FLRT2, FLRT3, FN1, FNDC4, FNDC7,
FSCN1, FST, FSTL1, FZD1, FZD2, FZD3, GADD45G, GAS1, GAS7, GHR, GJB1, GJB2, GJB5, GJC1, GSN, HAND2, HAS2, HAS3, HGF, HSD11B1, HSD17B1, HSPA12A, HSPA12B, HSPB2, HSPB7,
HTRA1, ID3, ID4, IGF2BP3, IGFBP3, IGFBP4, IGFBP6, IGFBP7, IGSF5, IL15, IL16, IL1R1, IL1R2, IL1RN, IL27RA, IL2RB, IL4R, IL6ST, INHA, INHBA, IRAK3, ITGA11, ITGA2, ITGA3, ITGA4,
ITGA5, ITGA7, ITGA9, ITGB4, ITGB6, ITGBL1, JAM2, JAM3, KLK6, KRT15, KRT19, LAMA2, LAMC1, LGALS1, LGALS3, LMNB1, LOX, LOXL1, LOXL2, LOXL4, LPAR1, MAP1B, MAP3K6, MAP4, MAP6,
MAPRE2, MAPT, MASP1, MAST1, MATN2, MATN3, MBNL2, MCAM, MFAP2, MFAP5, MGP, MICAL1, MID1, MMP1, MMP11, MMP14, MMP16, MMP19, MMP2, MMP23B, MMP3, MT4, MTMR6, MXRA8, MYH10,
MYH9, MYO9A, MYOCD, NAIP, NCAM1, NDRG1, NDRG2, NETO1, NOD1, NPNT, NRP1, NRP2, OAS2, OSMR, P4HA1, P4HA2, P4HA3, PALM2AKAP2, PCDH12, PCDHB13, PCDHB14, PCDHB16, PCDHB17P, PCDHB18P, PCDHB19P,
PCDHB3, PCDHB5, PCDHB7, PCDHGA11, PCOLCE, PDGFRA, PDGFRB, PDGFRL, PI15, PLAT, PLOD3, PPP2R2B, PRSS23, PTGER1, PTGES, PTGFR, PTGIR, PTGIS, PTGS2, S100A4, S1PR1, S1PR3, SACS, SERPINA3, SERPINB1,
SERPINB2, SERPINE1, SERPINF1, SERPING1, SERPINH1, SERPINI1, SFRP2, SFRP4, SGCD, SGCE, SIGLEC10, SMOC2, SNAI1, SNAI2, SNAI3, SNED1, SNORD75, SPARC, SPOCK2, SPTBN1, STC1, SVEP1, TACSTD2, TAGLN, TAGLN2,
TENM4, TFAP2B, TFPI, TFPI2, TGFA, TGFB1I1, TGFBI, THBD, THBS1, THBS2, THBS3, THY1, TIMP1, TIMP2, TMEFF1, TMEFF2, TNC, TNFAIP2, TNFAIP6, TNFRSF11B, TNFRSF13B, TNFRSF19, TNFSF13B, TNNI1, TNNI3,
TNS1, TNS2, TNS3, TPM2, TRO, TSC22D1, TUBA1A, TUBA8, TUBB6, UST, VCAM1, VCAN, VCL, VEGFD, VIM, WNT10A, WNT2, WNT5A, WNT6, WNT7A, WNT9B, XIST

Set: 18435859-ShorterGeneList
Study: PMID:18435859
Link: http://genesigdb.org/genesigdb/signaturedetail.jsp?signatureId=18435859-ShorterGeneList
